Organism: Homo sapiens
Source: miEAA, NPInter mature

microRNAs (59):
hsa-miR-103a-2-5p, hsa-miR-1181, hsa-miR-1237-3p, hsa-miR-1248, hsa-miR-125a-3p, hsa-miR-1294, hsa-miR-1296-5p, hsa-miR-135a-5p, hsa-miR-135b-3p, hsa-miR-143-3p, hsa-miR-183-3p, hsa-miR-22-3p, hsa-miR-27a-3p, hsa-miR-2909, hsa-miR-302a-3p, hsa-miR-302b-3p, hsa-miR-302c-3p, hsa-miR-302d-3p, hsa-miR-30a-3p, hsa-miR-30b-3p, hsa-miR-30c-1-3p, hsa-miR-30d-3p, hsa-miR-30e-3p, hsa-miR-3119, hsa-miR-3126-3p,
hsa-miR-3143, hsa-miR-3158-3p, hsa-miR-3163, hsa-miR-323a-3p, hsa-miR-346, hsa-miR-376a-3p, hsa-miR-376b-3p, hsa-miR-378a-3p, hsa-miR-378b, hsa-miR-378c, hsa-miR-422a, hsa-miR-4282, hsa-miR-4316, hsa-miR-494-3p, hsa-miR-500a-3p, hsa-miR-511-5p, hsa-miR-513a-3p, hsa-miR-543, hsa-miR-548b-3p, hsa-miR-548c-3p, hsa-miR-548d-3p, hsa-miR-548h-5p, hsa-miR-548i, hsa-miR-548j-5p, hsa-miR-548k,
hsa-miR-548w, hsa-miR-559, hsa-miR-590-3p, hsa-miR-603, hsa-miR-652-3p, hsa-miR-744-3p, hsa-miR-877-3p, hsa-miR-892a, hsa-miR-892b

microRNA set: GRPEL1
